microRNA set: BRI3BP
Species: Homo sapiens
Database: miEAA, NPInter mature

microRNAs (6):
- hsa-miR-1468-5p
- hsa-miR-193b-3p
- hsa-miR-3170
- hsa-miR-363-3p
- hsa-miR-382-3p
- hsa-miR-4264
